Organism: Homo sapiens
Source: PANTHER Pathway, Enrichment Map gene sets

Genes (245):
ANKRD6, ARID1A, ARR3, ARRB1, ARRB2, AXIN1, BCL9, BTRC, CDH1, CDH10, CDH11, CDH12, CDH13, CDH15, CDH16, CDH17, CDH18, CDH19, CDH2, CDH20, CDH22, CDH23, CDH24, CDH3, CDH4,
CDH5, CDH6, CDH7, CDH8, CDH9, CDHR1, CDHR2, CELSR1, CELSR2, CELSR3, CHD1L, CREBBP, CSNK1A1, CSNK1A1L, CSNK1D, CSNK1E, CSNK1G2, CSNK1G3, CSNK2A2, CSNK2A3, CSNK2B, CTNNA1, CTNNA2, CTNNA3, CTNNAL1,
CTNNB1, DACT1, DCHS1, DVL1, DVL2, DVL3, EP300, EP400, FAT1, FAT2, FAT3, FBXW11, FSTL1, FZD1, FZD10, FZD2, FZD3, FZD4, FZD5, FZD6, FZD7, FZD8, FZD9, GNA11, GNA14,
GNAQ, GNB1, GNB2, GNB3, GNB4, GNG10, GNG12, GNG13, GNG2, GNG3, GNG4, GNG5, GNG7, GNG8, GSK3B, HDAC1, HDAC2, HDAC3, HDAC8, HELLS, HLTF, INO80, ITPR1, ITPR2, ITPR3,
KREMEN1, KREMEN2, LEF1, LRP5, LRP6, NFATC1, NFATC2, NFATC3, NFATC4, NLK, PCDH1, PCDH10, PCDH11X, PCDH11Y, PCDH12, PCDH15, PCDH18, PCDH19, PCDH20, PCDH7, PCDH8, PCDH9, PCDHA1, PCDHA10, PCDHA11,
PCDHA12, PCDHA13, PCDHA2, PCDHA3, PCDHA4, PCDHA5, PCDHA6, PCDHA7, PCDHA8, PCDHA9, PCDHAC1, PCDHAC2, PCDHB1, PCDHB10, PCDHB11, PCDHB12, PCDHB13, PCDHB14, PCDHB15, PCDHB16, PCDHB2, PCDHB3, PCDHB4, PCDHB5, PCDHB6,
PCDHB7, PCDHB8, PCDHGA1, PCDHGA10, PCDHGA11, PCDHGA12, PCDHGA2, PCDHGA3, PCDHGA5, PCDHGA6, PCDHGA7, PCDHGA8, PCDHGB1, PCDHGB2, PCDHGB4, PCDHGB6, PCDHGB7, PCDHGC3, PCDHGC4, PCDHGC5, PLCB1, PLCB2, PLCB3, PLCB4, PPP2CA,
PPP2CB, PPP2R5A, PPP2R5B, PPP2R5C, PPP2R5D, PPP2R5E, PPP3CA, PPP3CB, PPP3CC, PPP3R1, PPP3R2, PRKCA, PRKCB, PRKCD, PRKCE, PRKCG, PRKCH, PRKCI, PRKCQ, PRKCZ, PYGO1, PYGO2, SAG, SIAH1, SIAH2,
SMAD1, SMAD4, SMAD5, SMARCA1, SMARCA2, SMARCA4, SMARCA5, SMARCAL1, SMARCB1, SMARCC1, SMARCC2, SMARCD1, SMARCD2, SMARCD3, SMARCE1, SRCAP, TBL1X, TBL1XR1, TBL1Y, TCF7L1, TCF7L2, TLE1, TLE2, TLE3, TLE4,
TLE6, WNT1, WNT10A, WNT10B, WNT11, WNT16, WNT2, WNT2B, WNT3, WNT3A, WNT4, WNT5A, WNT5B, WNT6, WNT7A, WNT7B, WNT8A, WNT8B, WNT9A, WNT9B

Pathway: Wnt signaling pathway
Identifier: P00057
